Gene list: Cowpox virus CPXV115 protein (gene: CPXV115 CDS)
Species: Homo sapiens
Database: Enrichr library Virus-Host PPI P-HIPSTer 2020
Set type: human proteins that interact, or are predicted to interact, with a virus or viral protein
Resource: http://phipster.org/

Genes (17):
BAG3, BAG6, BRCA1, EP300, EZR, FN1, GRB2, MSN, PML, SRC, VARS1, YWHAB, YWHAE, YWHAG, YWHAH, YWHAQ, YWHAZ
